# Heart Defects, Congenital (part 2 of 2)

Organism: Homo sapiens
Source: Harmonizome dataset CTD Gene-Disease Associations
Set type: disease
Association: gene-disease associations by manual literature curation
Measurement: association by literature curation

Genes, continued:
ASAP1, PEG10, HSF2, ZKSCAN1, USO1, GDPD1, ARHGEF6, MYNN, NFX1, PDE8A, EPHB3, AGFG1, MFAP3L, NAPA, NEB, ANKRD17, CYP2U1, CCDC68, MREG, TTC39B, ATE1, AIG1, MTDH, RGS20, ABCB10,
FGF10, MBL2, SORBS1, OPTN, PDHA1, HNMT, DKC1, ALDH1L1, DMBT1, AGR2, PGM1, KAT2B, HIGD1A, ETV5, SLC39A10, KCNJ2, COL4A2, PPP2R1A, HEY1, MYH9, TAT, DRP2, COLGALT2, BBS12, HS6ST3,
EIF1B, DDHD2, NDNF, RFX1, ABHD17B, TLCD2, C1orf21, SH3BP5L, USP20, PPIL6, PARS2, SLC33A2, LPIN3, MAOB, LAMB1, COX5B, YWHAQ, CHI3L1, TPM3, ERBB3, CS, MAP3K6, TAGLN2, BEX1, MPC2,
MND1, INSM1, P2RX5, P2RY14, ITM2A, LHFPL2, AP3M1, S100A14, PLXNC1, JPH1, JMY, GRIK1, SH3YL1, SLC25A24, ECHDC2, STEAP3, SURF1, GFPT2, UBE2A, VAMP4, ASB13, TMEM100, TTC39C, RCL1, BABAM2,
DNER, AKAP10, ADAMTS2, PMPCB, TANC1, RAB15, ARID4B, TOX, DDX3Y, GPCPD1, SERPINC1, DUSP5, PLG, MTOR, TXNRD1, KYAT1, RGS3, PRDX5, RAMP2, RAC2, GRPEL1, BSG, ASPA, MSN, CELF2,
CHORDC1, GDA, PPM1D, METAP2, TGFBI, APEX1, PFKL, SSR2, H3-4, MTRR, RHOC, TRAF6, TP53INP1, CEP55, WSB1, SFTPC, CNN3, IFT25, OSR2, USF2, VTN, LDHB, COL4A1, GBE1, GLA,
IL1R2, UGT2B4, DSTN, BLM, DLGAP4, WNT10A, MXRA8, ABCB9, HNRNPC, REST, MTFR1, MAMDC2, RSL1D1, NMT1, ARHGAP24, CUX2, PDCL3, CELSR1, SLC25A23, IL18R1, CDK14, STX6, MTAP, ECHDC1, NAGK,
GYPC, RAB10, TMTC4, NUAK1, FNBP4, TMEM14A, TCP11L2, TM6SF1, BICD1, MTMR4, DEPDC1, PHLDB2, DUSP9, RNF144B, YPEL2, INHBE, NFIL3, PTH, NUFIP2, UGT3A1, HOXB3, SEMA6B, RRP1, CYS1, ZMIZ2,
EXTL3, NPAT, INPP5K, ANGPTL1, TXK, FAM169A, SOX12, CRTC3, RC3H1, PLEKHA7, DPY19L3, MAP6D1, ZNF521, SIDT1, PDK2, NAA25, HEATR5A, KRT12, MED23, EGLN1, AXIN2, NOCT, IQCB1, RAMP1, SDK1,
AKR1C4, LYPD6B, TMEM120B, SRC, PIGA, TMEM9B, GAS1, GOT2, PKLR, GRN, MCM3, GDI2, EPRS1, KCNJ15, DCAF11, TLN1, STRBP, NRXN3, TOR1B, SLC30A7, PRODH2, FABP1, RAB11B, TLR2, TIMM13,
GBX2, SULT1D1P, H1-5, GLTP, DYNLL2, MECOM, PITPNA, TMEM45B, AGPAT4, TTF2, UCHL5, MPP7, LPGAT1, SLC39A11, EEF1E1, CCDC85B, SNX5, ERMP1, SBNO1, TINAGL1, SEMA6D, COL4A5, PPP1R15B, NKX2-5, CRLF1,
PDE9A, CARMIL1, GOLM1, PLEKHA2, ST6GALNAC2, USP18, PTPN6, VCP, OXTR, SLC4A4, ANXA6, MMP12, SLC27A1, PNRC1, SSTR2, SELENOW, ERN1, GABBR2, TUBB2B, S100B, BIRC2, TXN, PDK1, PDCD4, BAG3,
PRKAA1, NPM1, MSH2, LTF, CDH11, TNFAIP8, PSMC2, ANGPT2, IFIT2, GINS2, SMC2, FMO2, WWP1, BRWD1, KLHL7, SMAD9, GNAL, PEX2, SLC25A15, RPL27, YPEL1, CPEB3, PDSS1, ALG2, ALDH3A1,
TLE5, PLPBP, MAP6, ADSS1, TMBIM1, SERINC1, CLIC5, SMYD3, TCF21, PRPF8, BAG4, FZD6, FZD8, SLC5A5, USPL1, TFB1M, EPC1, EHD2, NR3C2, PTPRA, AMPH, DEPTOR, RERG, APOBEC1, HEBP1,
CDS2, SPATA20, SLC48A1, ELOVL7, RAD17, PIP5K1B, APH1B, CTSH, PTGIS, PLSCR1, ANKRD1, EFEMP1, PLD1, CXCL9, RET, ATP1B1, MCM5, CSF3, CRYBA4, SLC4A3, OCIAD1, MRPS24, EFR3A, MARVELD3, BTBD10,
DGKI, DRC9, MIER3, PKHD1, SLC17A9, PCID2, BCORL1, ANKRD50, HVCN1, TASP1, CCDC3, SLITRK6, SNRNP48, GMIP, GEMIN5, MTCL1, MCPH1, PCGF2, CBY1, TMEM74, DNTTIP1, LRCH1, PDCD2L, ADAMTS3, NAGPA,
KIZ, MAD2L1BP, SCYL1, ACO2, PIK3CA, MATCAP2, IFT88, UBE2J1, LAMB3, ADCY2, MMAB, GPC4, BTG3, DAAM1, MUC4, NFATC1, ANP32B, APOC1, FJX1, AUTS2, CSNK1A1, MANEA, ONECUT1, ABHD6, IPO4,
TST, ATL2, NCAPH, EPSTI1, RBM33, SNTG2, PEG3, CAPG, PFDN5, RHPN2, PATJ, RBM3, ASPG, AGTPBP1, TMEM176B, ADK, TRPS1, KHDRBS1, P2RY6, PTPRS, MLPH, PODXL, OPLAH, WIPF1, SOCS5,
KCND3, NEBL, GTF2IRD1, FMOD, STX1A, PHF11, ACOX1, UGT1A9, ADRA1B, TNFAIP6, GTSE1, MT1G, LAMP2, SNAP25, SLC16A6, PSMC4, IL5, HCRT, MFSD2A, KDM1A, SLC17A7, PBLD, SEL1L3, RGS8, PRTN3,
GRIA4, IGSF1, PSMD7, TCEA3, MR1, MACROH2A1, DLG5, CD302, GPRC5C, GPRC5B, NPR2, FARS2, CTPS2, JCHAIN, SGO2, CRY2, SLC16A2, ATP8A1, PDLIM4, GPR155, ROBO1, COL4A6, NEO1, FAR1, ARID2,
KCNAB1, MORF4L2, CDS1, GLI3, TSPAN4, TNFRSF10A, CCNG2, SERPINA1, PSMB3, GABBR1, FAT1, CDCA2, EEF1G, GUCY1B1, LMCD1, LUM, PAICS, CCR7, EPB41L1, MTO1, ZC3HAV1L, TMEM87B, PPP4R2, PMEL, SLC16A13,
H2BC12L, INO80C, CAPSL, SMU1, EPHA8, TRAPPC3, RELT, COPS8, ZNRF3, ZNRF2, TM2D3, DNAI4, PARN, RPRD1A, TRPM3, CLASP1, IKZF5, TSFM, DHDH, CELF4, RAP1GDS1, PIGH, ZBTB14, GPR180, ALKBH5,
AP3B1, GPR87, METTL8, PDIK1L, ACTL6A, MIOS, HSF1, SMAD1, CLK1, MT1E, TFDP1, CD63, HADHB, VDR, ALDH7A1, GJC1, EOMES, IFI35, SRSF11, ITGB7, THNSL2, CBX4, FAM20C, BRD8, HLTF,
ARIH1, NDUFA13, PIP4K2A, EPN2, RCC1, PDE10A, SESN3, ALDH8A1, ATG12, PKP4, FOXA3, STK17A, STAU2, SAP18, DNAJC9, DNAJC2, SNRPB, COX7A2, SLC35D1, TNFRSF14, CDK9, PIK3CB, MOCOS, MPDZ, TOX3,
PCCB, AP1G1, RIPK4, PANK1, GSTA5, EHHADH, SMPD3, PSMA2, UBE2I, STC1, FABP2, SELE, HSD3B2, UGT1A10, TSHB, CNR1, ZFPM1, MFN2, TIMM23, RB1CC1, WNT2, ITM2B, CCAR1, PCP4, RAD51B,
DPT, ARHGAP22, CTNND2, AHSA1, CORO2A, PIPOX, NPTX1, TRA2B, DUSP16, BNIP2, DTX4, PVR, CDT1, OSMR, MTTP, PPARGC1B, BDKRB1, BECN1, ADORA2A, TSPAN14, PTDSS1, TARS2, TBCA, EVI2B, AOC2,
ANKRD13C-DT, ULK4, EPB41L4A, FLVCR2, FBXO33, SLC68A1, PIP4K2C, TXNL4A, EIF3J, GRSF1, UROS, WAC, MPP3, PPP1R9B, DESI1, PM20D2, USP45, PCNX1, BOC, TRNP1, USP6NL, DENND1A, MTPAP, TBC1D19, CAMKMT,
DRC8, KCNK6, FUT9, DCAF13, PIEZO2, MAST2, PGBD5, MYL6B, CPNE4, CCDC126, WIPF3, SIM1, ORM1, SELENOP, IL2RA, HBB, ASAH1, GNAI1, PSAP, PSMC5, TUBB2A, G3BP1, PLD3, PPID, PTPN21,
KPNA4, KPNA3, TBC1D4, MEF2D, GRB7, PTPN12, LPCAT3, MACROD1, USP9X, FXR1, EPHA4, SRSF10, KLF7, UBE3A, MYBBP1A, REV3L, PPFIBP1, FGF18, FGF12, UAP1L1, PALS2, CRYAA, COL15A1, FOXJ1, BACH2,
ELK3, FCGRT, EPS8L2, CLOCK, CLDN11, HAO1, CFH, MAP2K4, SLC6A6, SLC6A8, MVP, INHBB, MECP2, IL7R, PLAUR, NAT1, LYRM4, NACAD, SLFN12, PTGR1, OXCT2, NR1H3, TACC3, SLC25A20, ASB12,
VIP, PTPN13, LRP4, FAM111A, P2RX2, CTCF, GLRX3, TUBA8, RGS19, BAIAP2, ME3, PIK3R5, TAX1BP1, AIFM2, PDLIM3, NFE2L3, CISD1, NDUFS3, LTBP4, WNT11, FAM162A, FRMD4B, SH3BP5, LY6D, ADNP2,
TM9SF1, HOXA7, ILDR2, ENTPD3, HOXB13, CYFIP1, ZNRD2, MAML2, AARD, RNF126, ZCCHC12, MKRN2, NEUROG1, LRRC49, NHS, TESK2, ZBED3, GALNT12, ADAM23, MIS12, ESF1, ANGPTL7, RPE, WARS2, XPO4,
ACRBP, TMEM125, DCP1A, B3GALT1, MRPL53, DCBLD1, SYDE1, TCP11L1, FRMD3, ZRANB1, CDX4, HOXC4, SCYL3, STXBP2, EXPH5, TNPO2, METTL9, PRPF38A, TBC1D24, AK7, BCL3, H1-2, NCAM1, MAP2K3, BMP6,
TNNI3, SERPINA7, LMNA, MCM6, LPCAT1, LNPEP, RSRC2, RIN2, PAQR9, TUBA1C, RBM25, NFATC4, BAIAP2L1, ARL4A, MIR34A, MAN2A1, SLC14A1, RPA3, MPZL1, IER5L, ACSM3, LPXN, NUP88, ITPKA, COMTD1,
CD81, PMS1, PRDM2, RAPH1, MSI2, PLPP2, SFTPD, SFXN2, ABCF2, MATR3, MCCC2, DCBLD2, CHRNE, CARD10, TGOLN2, MAL2, ELF1, TIMM17A, RHOBTB3, RTKN, GPM6A, RAB3B, APOBEC3B, SF3B1, MYO5B,
FAM13A, EIF2S1, DIO2, IL24, TXN2, ERP29, AMPD3, TPM4, PAX6, MYBL2, GGT1, CRAT, SLPI, EEF2, A2M, ATP7A, ACACB, RBL1, GDPD3, PRPH, H2BC4, CTSE, PPIC, LIMCH1, PREP,
ENTPD1, WDR1, CTBP2, PXMP2, PSMD8, MAP3K12, IL13RA2, PRRX1, ARHGEF2, CBR1, CPOX, TCF12, GALNT1, NRGN, CENPN, CENPM, SPAG9, MYO1E, RASSF4, PPP1R2, DTNA, TRA2A, HEXA, HES5, HGD,
PCLAF, CPNE8, CXXC5, COLEC12, NRN1, GAS2, USP1, ATP6V1E1, GLRX5, SCGB2A2, XYLB, VPS26A, PPP2R3C, ISG20L2, CEP63, OLAH, TFEB, MIR99A, STIM2, TTC17, ZCCHC10, ARPC5L, F2RL2, GLT1D1, IL20RA,
TMEM65, TMEM68, RAB22A, AAMDC, KLHL4, SECISBP2L, ARHGAP28, FRS2, ZMYND19, TAF6, WDR76, CCNJ, LPAR3, OMA1, HS3ST3B1, FAM117A, TUBD1, NENF, ZNF641, POFUT2, CORIN, MZF1, FBXL12, RSPH1, U2SURP,
SLC44A5, EHBP1L1, HBS1L, SNX2, SLC16A14, FGD5, GGT6, DOLK, RXYLT1, DENND3, PXDC1, TAF10, SPATA2L, CC2D1B, FHOD3, MGA, TSN, CFAP263, SLC5A11, NOL7, GGNBP2, DPF3, CNOT3, XRN1, PPM1L,
GHRL, PHLDA3, POLE2, PTGER3, PTTG1, HMGB1, BGLAP, NUCKS1, NCOA7, PPP1R14A, SERINC2, NMT2, PDE2A, DEK, KRT10, ENDOD1, UBD, ARL4D, STEAP1, PRDM1, ASGR1, LGR4, IFI6, DNAJB11, ADRM1,
SARS1, FETUB, KCNJ6, PSD3, NAB1, ST14, UCK2, ATP6AP2, SLC25A13, CXCL16, STXBP1, BMI1, VASP, YPEL5, CCNE2, CYP2A6, IL15, IDH2, ECT2, LEF1, DECR1, BTG4, TMEM134, PACC1, TMEM64,
BRD2, KPNA6, SLC27A5, GNB2, IL18BP, CSNK2B, DHX33, AP2S1, SLC30A9, KATNB1, BTAF1, ARHGAP15, DYNLRB1, ERGIC3, DAG1, TMEM164, RNF170, SLK, YBX3, PLAC8, DOCK5, PPIG, BLTP3B, THAP1, SPATA6,
POLD4, GAL3ST1, NDFIP2, GABRD, RABL3, FAM53B, RALA, SCLT1, NUDT21, TRAF5, DYRK2, TMC7, ZWILCH, GNAO1, DCTD, FMN1, MACF1, AVEN, PTGR3, ATXN2, ATXN1, GNL3, PRPF39, ZNF207, GJA4,
MYBL1, AKAP1, SERGEF, ARF6, CBLN2, POLR2A, ENY2, NARS2, C6, DAP3, ACYP2, OTUD5, NFASC, OLR1, CIRBP, EXO1, MIR425, SERHL2, TMEM219, FCHO1, RGL3, SOD3, AKR1C1, NEK2, VCL,
F7, DUSP4, GCKR, SORBS2, NECTIN3, COX6C, CBX3, CUX1, FOXO3, TMEM158, CSTF3, TPR, UTRN, MOGAT1, VAMP8, KITLG, XAF1, NDRG4, PIGR, PAK2, ACP3, MEX3B, NUP58, ARAF, NGEF,
LPIN2, MARK2, MIR15B, WAPL, BRWD3, FBXL3, PRPF6, GTF3A, TESK1, EIF3E, NBEAL1, S100A2, PARP16, FREM1, UTP15, CYB5R2, PYCR3, ESRP2, PIM2, EPB41L5, ELAC2, SSBP4, LRRC1, TSR1, SAMD8,
MAB21L2, LEPROT, C11orf96, ZHX3, PRPF3, GSAP, KCNJ13, PUM2, EVC, THEM4, PTPN9, KLHL25, NAGLU, MAST4, SPTB, CNOT6L, NUDT16L1, CPSF2, KCNIP4, B3GALNT2, OSBPL5, LUC7L2, G3BP2, TRIM35, LRRC8A,
COL4A4, PIGK, ARFGAP3, WSCD1, BBS7, TRHDE, MIB2, NUB1, TMEM119, VWA5A, FKBP7, MEGF10, HILPDA, SYN2, DHX9, SMAD6, WDHD1, RHBG, AGPAT3, RARRES2, PPRC1, PLXNA2, ETNK1, COX17, GMFB,
CCT7, LBH, HMGCL, SLC26A4, IFITM2, GSPT1, OAS1, ESM1, DLK1, PHIP, PLA2G7, CLDN4, CYP2C8, NR0B2, CSTB, ASPM, MIF, UBA52, DLX2, SLC4A2, ANTXR2, SSR3, UBE2D2, TIMM10B, MEST,
SLC38A4, CACNA1D, SLC26A2, SUCLG2, CMPK2, CRYL1, DUSP14, SPINK1, ABCC4, SLC67A1, CDC7, SUMO1, SPC24, DMD, PTPMT1, NEIL2, TUT4, NMRAL1, ANKRD13C, ACSM5, TBCEL, NELFA, RASSF9, SLC22A15, NKIRAS1,
TCERG1, HNRNPL, GDAP1, P2RX3, ANKRD33B, GTF3C1, RPP40, TM7SF3, AMMECR1L, BFAR, PHC2, DUSP26, ONECUT2, IRF2BPL, USP33, IGDCC4, UBR1, ZC2HC1A, GPR176, ZNF395, P3H2, XPOT, EMC9, TP53INP2, SPPL2A,
SBF2, CDK10, HAUS7, PAX2, KRCC1, UNC13C, RELL1, ADCYAP1R1, SIX5, KCNG3, SUPT3H, FAM171A1, CENPP, XRN2, NLK, TMEM117, CARM1, USP49, RPL29, C1GALT1, TGDS, USP4, WNT6, RSF1, NEGR1,
HOXD10, PAIP2, GPAA1, SS18, CCDC117, ST8SIA3, HYI, HMCN1, PLAA, RDH11, ORC1, PSMB7, SH3KBP1, GNMT, NCOA4, RETN, BSCL2, CLCA1, DHODH, DBI, SNAI1, PFKFB4, RXRB, ETV4, GNG11,
CX3CR1, NUDT7, KDM3A, NTRK3, SYNJ2, GAS7, MSX2, ACP5, L1CAM, TSPAN8, PPP2R2A, F11R, ELOVL3, AKR1B10, GATM, RGS4, CST4, TAS2R14, C1orf226, CCZ1, CWH43, PABPC4L, SAMTOR, CPQ, GALNT14,
CDNF, CD160, SFT2D3, CEP44, STK33, SOX1, ZFP1, MDGA2, CST6, CNTF, EIF2S2, HEPH, PSIP1, AZGP1, GFRA2, GLS2, NPR1, CYC1, SOHLH1, NID2, P2RX4, EFHD1, SULF1, IL10RB, SNX10,
HACL1, BCR, OXCT1, SDCBP, CACNA1A, PPP1CB, IQGAP1, CTSS, RRM1, NEFM, IFIT1, CRHBP, MAPKAPK5, RIOK2, MARVELD1, CYRIA, LUC7L3, CTRL, PEX1, SLC36A1, SAP30, KLHL12, CD247, MRPS2, PNO1,
UBAC1, AHI1, CLDND1, TREH, ATAD1, CUEDC2, CNPY2, ARHGAP20, FNDC1, RREB1, MAPK15, GABPB2, PAQR7, MGAT3, UBIAD1, NONO, GALNT18, SYMPK, FAM171B, NLRP12, CCDC82, RNF38, TSHZ3, REPIN1, YIF1A,
NCBP1, MRPL50, MICALL1, MED27, RRAGA, GFUS, OBP2A, BRMS1, TSPAN6, TMLHE, AHNAK2, CLDN12, LPCAT2, VPS13C, PHAX, ZNF652, RILPL2, NADK2, RFLNB, ERCC8, SYF2, GLOD4, CERS6, TM9SF3, RASGEF1B,
MED30, SLFN5, GNPNAT1, RRP15, HYCC1, HECTD2, ATN1, BCL7A, CCBE1, ARHGEF5, CDH6, RBM19, SNRPG, MBD6, CCDC92, ARG1, SCNN1G, INMT, USP14, FRZB, RORC, GLRA1, FXYD5, NABP1, NME4,
SLC5A6, SEMA3C, NFATC3, ALDH9A1, ARID1A, GBP1, GABRA1, CTSC, LIPC, GABRB2, PLA2G6, LIN7A, ARNT2, HDAC3, HDAC4, PRF1, SKAP2, CTTN, RPL31, NDUFV2, FBLN2, MFAP4, TRAP1, PRKCH, RPS7,
CYP21A2, PAPPA, LAMP3, FNBP1, FOXF2, FRAT1, SCFD1, KCNC3, PFKFB3, COL8A2, NAT8, PPP1R14C, SEC14L4, RGS13, TRIM23, GTF2A2, MAP4K5, RDH16, SETD6, SECISBP2, FLOT2, MYL3, TCEAL1, EIF1AY, PARD6B,
CRIPT, ADAMTSL2, HAUS4, SCAPER, SAP30L, TRMT61A, ELF2, HINT3, AGA, APOLD1, ARPC5, TTC7B, DPP8, HPS1, SLC8B1, MPHOSPH9, SUCNR1, SOWAHC, LRATD1, IGSF11, SDSL, CHRDL1, MAP4K3, MAP3K2, IKZF2,
MRPL24, RRP12, SUSD4, N4BP2, SIK2, SLC4A11, ATP6AP1, DYM, EID3, PRR15, MRPL30, VCPIP1, AIMP2, BCCIP, ALDH3B1, RPL7, PMEPA1, SP3, BMP1, EIF4G2, PSMC6, POLA2, MVK, FCGR2A, SOAT1,
GPSM2, RASGRP1, HNRNPU, IFI44, ENG, LGALS8, TMT1A, DTL, RPS2, NFKBIB, ADAMTS1, TOP1, HK2, SELENBP1, PECR, NASP, CLEC4F, BPIFB2, GNA13, PIANP, SLC7A7, GPRC5A, MICA, NET1, STEAP4,
MDM4, ETFBKMT, EPS8, GLYAT, RAB14, ARPC1B, SLC46A1, FAM167B, E2F3, CLDN7, ANXA13, PPP2CB, CYP4F3, MARS2, ATP2C1, CNPY3, NSUN4, STARD5, STOML1, PEX16, HOMER3, TANGO6, ZNF385D, RLF, CRYZL1,
WDR19, SLC25A32, CLEC1A, CDK20, NEDD1, KIF3B, CBX2, PCMT1, CHM, POLR3B, SPIRE1, CERS5, NUP93, RND2, SARNP, CMTM5, ACVR2A, VAPB, JCAD, WDFY1, NEURL1B, GNPTAB, SPTLC3, KCTD1, HMBOX1,
DBNDD2, EYA3, DSPP, ITGB1BP1, DDX20, MCOLN1, PPP2R3A, KIAA0930, NXT1, FAM184A, FYRD1, THRAP3, TSGA10, NXPH3, MNT, CUTC, TERF2IP, PLEKHO2, PTP4A2, HEMK1, MTMR6, TSPAN3, RAB38, PPP2R2C, IKBIP,
TMEM106C, BNC2, CAPN2, PHACTR4, CEND1, POU4F2, RNF125, RARS1, GHDC, LRRC4C, TSPAN33, LPAR6, CCNY, SLC66A1, ADAM28, OGFOD2, NRDC, ARSG, CEP19, ZNF711, CLSTN2, RPL22L1, GABARAPL2, OPN3, WBP11,
DOK2, ELFN1, KNG1, ESR2, ATF6, GJB2, PLCG1, ALDOC, CHUK, LY96, GSK3A, DLG1, ACADS, GK, DBF4, FBLN5, SCARB2, TBL1XR1, SLCO4A1, TPP1, GPT2, TPM2, CORO1A, SRSF5, VEGFD,
STK39, NFIC, HARS1, FTH1, RAB1A, SYT5, SPAST, H2BC8, SEC13, CLSTN3, CASZ1, CALM2, RSRC1, BPNT1, HLA-B, PDX1, RAPGEF5, PGPEP1, COL27A1, LHX8, ZFPM2, CDH16, HPN, NRARP, UBL3,
CTNNA2, APBA3, STAB2, FBXL5, PRUNE1, RIOX2, KANK4, CGGBP1, SLC5A3, RAD1, MFNG, CCNC, ZFYVE16, LANCL1, OSBPL10, ANKH, EPHB1, CLCN3, DNAJA3, TPCN2, ETFB, FBXO3, TRAFD1, IL17RD, MARCHF2,
LASP1, TNNT3, SLU7, SUZ12, SCG3, DYNC2I2, CDC37L1, NAAA, CEMIP2, NHSL1, YARS2, RBMS3, PCSK1N, UBE2E2, SKIC8, MIPEP, ST7, PRUNE2, NFKBIE, RTN4RL1, RPS6KA5, VRK2, IRAK2, SLC25A1, DUSP2,
BCL2A1, NR1D1, HPRT1, ID1, ERO1A, SERINC3, ANKRD37, SHMT2, IVD, ATF1, RPLP0, SUCLG1, ALDH5A1, CXADR, RFC5, DDB2, FLCN, FBN2, LIPA, DAP, BCL10, ATP5MC1, CFTR, RBP2, VPS13D,
FAM149A, MARK1, NRM, CSPP1, POPDC2, CLCN7, MMP23B, GANAB, PRMT3, YTHDC1, SLC12A8, GMPR, THOC2, HUS1, FKBP8, AAAS, SIDT2, HOXA10, ASTN2, GAS2L1, MARK3, GATAD1, WBP4, MRPL16, OTUB2,
ERO1B, KLF1, GATAD2A, RAP1B, REC8, MBOAT1, PITPNB, ARHGAP45, WDR77, IMPDH1, SEC11C, ABCA12, ATP6V0B, PLEKHH1, MYCL, AKAP8L, GREM2, GTF2A1, CLN3, PXK, OPHN1, MYRIP, FTSJ1, MRPL23, RASSF3,
SESTD1, LGI1, SMURF1, PNRC2, OSBPL8, INTU, BPGM, CEP68, BYSL, DOP1B, SEPTIN8, ENPP5, EIF2B3, CLNS1A, BLMH, SPSB2, COL10A1, FIGN, SERTAD4, ZIC3, SAT2, SSBP3, PIK3AP1, CGNL1, ATP5PB,
SOCS6, BATF3, PAN2, ITGAX, TRIM2, NCOA2, EMP3, MRAS, SLC13A3, ASAP3, MIR302B, HP, WFIKKN1, FSTL1, CHAF1A, FGFR3, MRE11, GJB1, IDH1, RPS27L, LRRC24, NRL, LRRC39, RSBN1L, AMIGO3,
WHAMM, HAS3, TMEM63B, SIKE1, FAM124A, ZSWIM7, PRR14, IFFO2, GLB1L2, FAM168B, TMBIM6, PIK3R4, NEUROG2, CEP97, KREMEN1, TLE6, LINC00261, CNTN6, NOP14, PPP1R37, HOXD12, RAVER2, SPNS1, MFAP3, SMAP2,
RARS2, HTR2C, TP53I3, PSMA5, AMACR, MRC1, EIF4G1, H2AC6, PLN, MT-CO1, DDX24, APLNR, KRIT1, UBA1, AMN, EPG5, WDR3, MYL12A, SAR1B, KCNMB4, SLC46A3, RBM15, RYR3, DNM1, NUTF2,
CRTAP, GLT8D1, SLC7A6, SLC35F2, ZFP91, APBB1IP, TMEFF2, MRPS12, NANS, CLCA2, CIB2, GEMIN6, RNF146, ANGPTL3, SLC25A29, TMEM184C, CENPL, NDUFB9, NDUFB4, SUMF1, CDK19, CDK12, SMIM3, YKT6, NR2C2,
MED10, LRPPRC, SPSB4, LRRC8D, HLCS, AKAP5, AKAP8, GUK1, BCAP29, ZDHHC14, ERBIN, PDZK1IP1, ARID4A, RNMT, CLDN23, LYPLAL1, COMMD3, NIN, GJB6, ABI2, ADCY1, NFS1, EBNA1BP2, YPEL3, LRP2,
PYGM, SLCO1B3, PSMD12, SIRPA, ANP32A, CDH13, PRKACB, DIO3, GNRHR, FANCD2, KMT2A, TES, HPSE, BGN, HSD17B1, BRCA1, NPC2, VHL, HDAC2, PLS3, MED1, SPON2, SLC39A4, CCT2, GABRA2,
KL, TPT1, KCNA2, HOXA2, PREPL, PIK3C2G, TUBE1, FEZ2, GNPDA1, DYSF, STX1B, NADK, CDC42EP2, TEAD1, EMILIN1, NEDD8, GLRX2, TCEA2, RHEBL1, CHN1, SLC24A3, CELSR3, GRIK3, PFAS, POPDC3,
SPIN4, CD22, ELL3, POLR1H, SPN, CHD1L, GRPEL2, RRP1B, SNRNP25, PARM1, VRK1, ORAI1, KMT2E, BATF, DCUN1D4, PDZD2, SNX9, PLEK, INHBC, CETN3, SAC3D1, ABTB3, BRCC3, HACD1, RANBP2,
CLSTN1, TLCD4, PTS, HSBP1, PRPF38B, PAFAH2, MUSTN1, KRT80, AK5, MLYCD, FGFR1OP2, XK, DRD1, CLEC4D, AP3M2, NAE1, SCIN, HIC1, NMNAT2, RTN4IP1, KDM6A, UBE2V2, STRIP2, ELMO1, KBTBD11,
TNFSF13B, RHOBTB2, SH3PXD2A, SP110, TNNC2, EDN3, RRM2B, TDO2, SLC39A2, CDKN2B, CAMK4, ZNF24, SPRY2, EMILIN3, AHSG, ZFP36L2, MX2, UMPS, SIK1, SOX2, EIF2AK2, CYB5B, LAMA5, SULT1B1, EIF3G,
INTS9, CCDC30, COX18, AUNIP, FBXW10, DNAI3, NEURL3, CRTAC1, LAGE3, GXYLT2, TPPP, RETREG2, HEXD, SNRNP27, PLEKHJ1, KBTBD6, ARHGAP6, EMID1, CEP85L, SPRYD7, TRIM7, DNASE1L1, SORCS1, RFX2, EID2B,
B4GALT3, EIF4ENIF1, MTG1, MED31, FOXO6, BORCS5, PITPNM3, SRMS, C1QL1, PAF1, PLAAT4, PTGES3, CD24, BCL2L14, LYZ, CHKA, HNRNPD, SCX, FIS1, EHF, EFHC1, H3-3B, CIDEC, DNAJB6, KIF15,
SPHK2, GDE1, CEP290, DIXDC1, SRSF2, MIR200B, HAPLN1, TRMT1, MTF1, PHF14, CPEB1, PLCD4, H1-3, CBLL1, GAR1, OTUD7B, KCNS3, CLK3, STARD13, MGAT1, ASAH2, LAT2, LARP1B, NUMB, EBI3,
TCEAL8, GNG12, MAD1L1, ECHDC3, EIF6, NIP7, RAP2A, GLCE, RAB12, PPP1R9A, RNF213, SOX5, PAK6, CUL5, ING3, SSBP2, PCBP2, ZMPSTE24, CD320, PCMTD1, KIFAP3, ANKRA2, SRP72, DOK4, FKBP3,
BMPR1B, CXCL5, DRD4, KRT1, SLC5A1, FKBP11, OGT, MELK, MITF, CYP11B2, DIABLO, MRPL19, FNIP1, F9, TOR1A, GOSR1, PHACTR2, UBA5, MRPL18, SNCB, AP2B1, OS9, LARGE1, UBR4, CCNI,
MAGED1, ARPP21, CXCL6, NDUFA1, HEXIM1, DPYS, SMARCD2, SLMAP, CD164, EFNA5, FYB1, DDX18, UBA2, PNPO, NIF3L1, TMED3, GPR19, RGS12, ARPC4, SLC27A4, SYTL2, NCKAP1, ASCL2, SPINT1, B3GALNT1,
DNAJC1, SLC30A5, SH3BGRL3, PEX13, NUP54, NPHP4, B4GALT6, NAA38, UIMC1, ST3GAL2, ADI1, PLEK2, MTUS1, PLK4, P4HA1, S100A7, UNC5CL, CD80, WDR20, SLC6A4, RNPEPL1, SLX4, CWC22, RHBDL1, ARRB2,
VRK3, LRCH3, IL17RE, FAM131B, TIAM2, SIX2, RBM42, SMPD4, CNRIP1, MEIS3, GPN3, PRAG1, SFR1, KCNQ1OT1, MCAT, MCTP2, NFXL1, SSH3, FAM89B, LRRTM1, RNF157, DDX49, SCYL2, MLANA, TMPRSS2,
NIPAL1, HHATL, C8orf58, FUZ, EXOSC1, DDX39A, TTC33, TRIM41, CIC, TDRD6, PDZD11, DIS3L, SDR9C7, CAMKV, RBMX2, NTPCR, VWA8, UNC119B, SPAG6, HECTD4, DCUN1D5, CELF5, CCDC125, LIN9, ALX1,
TUBGCP4, SNRPA1, MTARC2, CLINT1, PSMD13, GDPD5, HERC5, DDHD1, PXMP4, CLPX, GNG2, SNN, KCNJ16, NPEPPS, MSRB1, CILK1, IKZF1, ASGR2, TNK2, GLCCI1, ISCA1, CREB3L3, MIR122, TCOF1, GLIPR2,
PPA2, TMCC1, TAF9, PCF11, KIF18B, INPP5D, MMP19, APLP1, EZH1, SP4, ERC2, LONRF3, KIF2A, PDE7B, RAP2B, DYRK1A, SEPTIN9, TRIAP1, MYO7A, ARAP2, QPRT, SRSF6, PITPNM1, ZIC1, OXR1,
PLCB3, PCBP1, RNF103, SAA4, POU2F2, FOXC2, RPS9, SNU13, NR5A1, HSD17B3, TRADD, SPAG5, PDZK1, NINJ1, SLC16A3, IER2, ISG20, TNFRSF1B, NOX1, PSMB8, ITGB5, CALB1, PRIM1, XPC, WARS1,
NUF2, SRSF1, ANLN, GATA2, SFRP2, FBXO5, CIITA, ADAM12, GAS2L3, ACTN2, BCL2L13, FCHSD2, NUDC, THYN1, SGPL1, DAPK2, GNG7, HSPB3, KANK1, SBK1, WAS, SGCB, MC2R, LARP6, KCNE3,
UBA7, UBE2K, LFNG, H2BC12, GFI1, ARSB, NR2C1, FASTKD4, GFOD1, SEC23A, MBNL3, PRKAG2, MAX, PPM1G, COPE, SEMA4A, SEMA4D, CD2AP, VPS13A, TESC, SMARCC1, SOSTDC1, MYADM, H2AZ2, PPFIBP2,
LRIG3, ZFR, CDR2, IGF2BP3, PNKD, CAMK1D, GABRA5, TAOK3, AFAP1, SEC23B, MOCS1, HEATR1, FZR1, GRM5, CYP27B1, HTR7, DFFA, PSMA4, PSRC1, MX1, NRAS, SLC6A9, HHEX, HTR3A, MCUR1,
ADAM1A, MIR137, MIR107, DBR1, H3C6, TMEM237, PHACTR3, AP5Z1, TMED8, GNPTG, SPICE1, EDA, NINL, ZNF22, BBS10, BAALC, SFT2D2, IGLL1, GPR68, INTS12, SFSWAP, CEP15, GCOM1, NSUN7, NAP1L3,
ACKR4, ABRA, PSD4, MPP4, RFK, NIPA1, PRR18, PGLYRP2, MON1B, ELOVL4, PCSK2, USE1, LY6G6D, HLA-DQA1, TMEM138, CYP2C18, LRRC40, ARL6IP6, SGIP1, NRSN1, WRAP53, CA11, ADAMTSL1, NAA16, HINFP,
REPS2, NHEJ1, TUT1, USP28, ECSIT, TSLIG1, ARV1, BOP1, GZMM, MOB3A, KTI12, MIGA1, DYNLT2, PSMB4, ADIPOR1, ABCB8, NIT1, SYAP1, PRMT2, DCLK3, NR2C2AP, TRERF1, CPE, SLC27A3, BLVRA,
RHBDF1, MALAT1, UAP1, BANF1, SNX18, GALT, PABPN1, MAST1, CORO2B, LGALS4, FOXJ3, CD2BP2, CA4, RGL1, UBE2T, SLC39A7, GABRA6, CHTF18, COBL, AGTRAP, MPRIP, KLHL31, RRAGD, BBS4, OVOL2,
ETAA1, ART3, SAMD4A, ABI1, CITED4, KCTD15, KLK6, GALNT7, NPDC1, HSD3B7, PCOLCE2, SNRPA, PTP4A3, ST3GAL4, FRK, COL13A1, SEM1, GABRG2, ACE, SLC7A1, ALDH1B1, GRIN2C, CD69, ALOX15, S100P,
C1QA, HAS2, MIR501, MPC1, SALL1, GGPS1, RAI1, KMO, PURA, ITIH5, BORA, SUV39H2, FNTA, GIPC1, PPT1, PSMD14, PKD2, PALMD, RNF19B, SMARCE1, ARMCX3, RHBDF2, URAHP, TLCD1, PIK3R2,
EEF1B2, NFE2, NUMA1, CNDP2, RASSF2, B3GNT2, GNAZ, CIT, WSB2, PNISR, NME3, IFNAR2, DEDD, SMOC1, ICA1, FEZ1, SUB1, ING1, SYVN1, MARS1, PTPRN2, SH2B3, PHLDB1, MKLN1, NDUFV1,
SATB2, TMOD1, C15orf61, HTATIP2, COL5A1, CA9, TEK, IL3, GSTZ1, ZMAT3, MTMR8, IGLON5, SMG8, PNP, LIPE, APOA2, MIR130A, NPHS2, ISLR2, VAMP7, VBP1, BARX1, ANKRD13A, CHMP3, LRIF1,
YBX1, EEPD1, AQP11, DENND1C, RPIA, ATP6V0C, EPS15, XKR8, DCDC2, DPEP1, NXPH4, FOXD1, ARL5B, LTBP2, ZBTB11, TOP3B, PAN3

Link: http://ctdbase.org/detail.go?type=disease&acc=MESH:D006330
